# granule cell layer

Organism: Homo sapiens
Source: Harmonizome dataset TISSUES Text-mining Tissue Protein Expression Evidence Scores
Set type: tissue
Association: protein-tissue associations from automated text-mining of biomedical literature
Measurement: association by text-mining

The granule cell layer contains multiple small round neurons that lack axons. Long dendritic processes of the neurons reach the more superficial layers and inhibit mitral cells and tufted cells. Small distal processes make contacts with the exiting mitral cell axons. (BRENDA Tissue and Enzyme Source Ontology, BTO_0001327)

Genes (260):
DCX, CALB1, RBFOX3, PVALB, CA4, CALB2, CA13, BDNF, RELN, FOS, GAD2, SST, NPY, TH, ADCYAP1, GFAP, RGS8, NEUROD2, NTF3, SLC32A1, NGF, GAD1, NCAM1, GPRC5D, NES,
ACHE, TSPAN5, PDYN, SYN1, GFRAL, KCNV1, PROX1, RGS7, CHAT, ASTN1, NRGN, GABBR1, CCK, ARC, SYP, GAP43, GPHN, SHH, NR2C2, CYTH4, IQSEC1, GPRC5C, CNTFR, CASP3, CNTN2,
SDF4, SLC17A7, ZIC1, ASCL1, KCNJ4, MARCKS, CAMK4, WIZ, MAP2, KCNH4, MARCKSL1, GALR1, NPS, RAB15, GRIN2B, DBH, SEMA6A, SLC30A3, DNTT, PAX2, NGFR, SCN1B, PRNP, CRH, POMGNT1,
SCG2, CA1, TAC1, SYN2, RBM10, SLC1A3, HGFAC, JUN, CNTF, GRIN2C, CHST15, NR3C1, FRMD3, GPRC5B, CNTN6, ENO2, SCGN, NRCAM, NEUROD1, NTF4, NCS1, SYN3, TECTA, SALL3, LIN7C,
TNC, PCNA, CHGB, ADCY2, ARFRP1, SLC17A6, STX1A, RPS9, GRM1, AIF1, PAX6, RGS7BP, SNED1, VLDLR, NRTN, ARF4, CREB1, KCNJ2, DISC1, RPL4, GDF1, RICTOR, MEA1, SPTBN4, STMN2,
LRP8, CDH2, RBPJL, CORT, PIP4K2A, CA14, GALR2, FAT2, MAP1B, TNR, CACNA1G, GRIA1, PENK, IGF1, ERBB4, DLG1, SLC17A8, FXYD2, SYT3, RGS6, RBM4, CDNF, LHX5, OTX2, SSTR3,
FABP7, MDK, GAL, AMPH, CXCL12, KLF7, GPRC5A, NEU1, SELENOM, CNR1, PLXNB2, GDF10, ATP1A3, PSEN1, PCMT1, KIRREL3, ANP32A, CA3, GRIN2A, ATOH1, RANBP3, PDCD10, AHSG, GRIN2D, NEUROD4,
GABRD, GADD45B, CSTB, QPRT, NCAN, RGS10, SLC6A1, CA12, KCNK18, HOMER1, GRM2, PNOC, FUT9, RERE, GNB5, FGF2, MAP1A, CALM3, CALM2, H3-7, CALM1, LIN7A, H3-3B, H3-3A, EFNB1,
CRMP1, PTPRZ1, UTRN, PDE1C, NPAS4, VCAN, PTPRD, DLL3, TMEM11, NRG1, PTPN12, ADRA2A, NLGN2, ATP2B3, PSEN2, PANX2, ECE2, ANTXR2, EPB41L1, SPRY4, EIF4G2, TACR1, SYT1, ESR2, GDF7,
CITED1, CTNNA2, APEX1, ST8SIA4, OPRL1, SCRT1, SSTR2, ITPR3, PTPRO, INA, CDK5, CNGA2, PLXND1, PLCD1, LSAMP, GRIA2, HPCA, FZD9, NPY2R, CAPN1, GLUL, NFIA, CREM, EEF2K, CRHR1,
SYT2, ITPR1, NTN1, CYTH1, PTPN11, APLP1, PSPN, SLC25A18, CTSB, MANF
